ZNF23 (zinc finger protein 23)
Homo sapiens, ChEA3 tissue library, osteoblast

Content: genes co-expressed with the factor in samples of this tissue

Co-expressed genes (300):
CRMP1, KCTD7, MAN2B2, ZNF432, ZNF274, CHPF, DYNLT3, FST, SLC38A10, SKAP2, PDCD6IP, GOLGA1, SNHG28, MAN1B1, CTSZ, CERCAM, HOXC10, AC008810.1, AL135745.1, ZNF117, PLXNA3, FAM231D, LMLN, PAFAH2, ISLR2,
HCG4, HOXC4, PIEZO1, AC016582.2, ITGB5, BHLHE40, TPP1, CLDN12, SIL1, SH3BGR, COLGALT1, RP11-291L22.9, GOLGA8N, SLC35E1, CCDC158, F8, HOXC6, APBB2, GOLGA2, ZNF841, POFUT2, TRAM2, FRG1BP, TECTA, ZNF337,
AJM1, TBC1D9B, NFE2L1, ASAP2, RP11-34P13.16, PORCN, BMPER, CCDC188, LRRC32, DNAAF9, WDFY2, RAB11FIP5, ZSCAN18, RP11-206L10.2, PRKY, CCDC191, SCN8A, KCNS1, TG, HLA-DPA1, PTTG1IP, RP11-274B21.3, SH3TC1, SGIP1, CDC42BPB,
GCNA, MAFIP, FAM157A, XXBAC-B562F10.11, PLOD1, TMEM63B, EGR2, ZNF365, GPR137B, MT-ND6, CFAP96, CACNB1, SMPD1, KLC1, HOXC9, A4GNT, TBC1D20, RP11-495P10.9, SLC22A15, HHIPL1, HOXA4, ABCA2, ADAMTS16, CYP4F35P, HOXC8,
GSDME, CCDC89, LFNG, CTBS, PLXNB3, AL592183.1, DNASE2, OSBPL3, TRIM66, ATOSB, HK2, PCED1B, NBPF15, ZNF404, ANKRD30BP1, KRABD4, BAIAP2L1, LOX, GALNT11, SLC17A9, AC145212.2, ZNF596, BACE2, GTF2IP20, SEMA3C,
SAMD4B, TNFSF18, PKD1, BLCAP, SLC9A1, FGFR1, NFASC, TNK2, IQCJ, RIOK3, EDEM1, TBX19, RHBDF1, RP11-34P13.15, SERPINE2, TEKT4P2, CHST3, NPIPA1, GCKR, KCNN4, DEPP1, NDST2, CH507-42P11.8, PRSS53, GTPBP2,
FAM180A, FSCN2, VEGFA, SLC2A3, GRIA3, CUBN, TMEM150A, RP11-798K23.5, COMP, CCN6, KDM4B, ARHGEF10L, GLB1L, PPP1R3B, SYVN1, HOXA5, SPAG17, TOM1L2, PLBD2, IGSF8, MFSD1, SLC49A3, TMEM144, NTM, GALC,
ANKRD37, CFAP99, ABCC10, KRTAP5-9, ZNF415, RIPK3, PLA2G15, SFXN3, TMEM131, RP11-1212A22.4, RP4-740C4.5, ULK1, SDAD1P1, MNMIP1, DOK3, PXDC1, NCSTN, TBC1D2, NUCB1, GFPT1, HOXA1, TECPR1, LRRFIP2, RP11-309L24.4, ARF6,
RP11-274B21.2, MAPK8IP3, ARLN, SRPK3, WSB1, CTTN, KCNC4, TMEM127, SNAPC3, HOXC5, CHST11, RP11-757O6.6, NBR2, KLHL12, AGAP6, APH1B, NIPAL3, LAMP2, PGRMC2, ERCC5, TCTN3, HEXA, SPP1, PPFIA4, PLPP5,
MAST2, PABPC1L, PITPNM2, MYO1D, TPRG1L, SLC38A5, ZNF320, NAGLU, STBD1, ICAM2, HRK, FAP, GOLGA8J, FAM156A, PMEPA1, UBE3B, CTSB, QSOX1, SYT12, CTSA, DPP7, INF2, ITPR3, SLC1A1, TMEM255B,
C3orf80, RP11-32B5.1, AGAP5, FAM219B, MZF1, JRKL, EEIG1, CPNE7, RP11-536C10.10, MRC2, ZNF605, SPPL2B, NPAS1, ANKRD42, ATP10A, MTF1, ANKZF1, ACAD10, MPRIP, MANBA, TRPM4, ADPRH, UBL3, P4HA2, DNAJC1,
NECTIN4, PLXND1, CH17-5A7.1, NPAS2, LGALS8, ERV3-1, OS9, HOXA7, ZNF600, IDS, CCDC74A, TAMALIN, SYT7, TIMP3, NBEAP3, ZDHHC9, CYB5D1, INTS3, DOC2B, RASA1, RHOT1P1, EPG5, HSPA12A, FBLN7, RNF187
